PCDHA8
Homo sapiens, miEAA, miRTarBase mature

microRNAs (2):
- hsa-miR-221-3p
- hsa-miR-181a-5p
